# hexb

Organism: Homo sapiens
Source: Harmonizome dataset GeneRIF Biological Term Annotations
Set type: biological term
Association: gene-biological term associations from literature-supported statements describing functions of genes
Measurement: association by literature curation

hexosaminidase B (beta polypeptide). Hexosaminidase B is the beta subunit of the lysosomal enzyme beta-hexosaminidase that, together with the cofactor GM2 activator protein, catalyzes the degradation of the ganglioside GM2, and other molecules containing terminal N-acetyl hexosamines. Beta-hexosaminidase is composed of two subunits, alpha and beta, which are encoded by separate genes. Both beta-hexosaminidase alpha and beta subunits are members of family 20 of glycosyl hydrolases. Mutations in the alpha or beta subunit genes lead to an accumulation of GM2 ganglioside in neurons and neurodegenerative disorders termed the GM2 gangliosidoses. Beta subunit gene mutations lead to Sandhoff disease (GM2-gangliosidosis type II). Alternatively spliced transcript variants encoding different isoforms have been found for this gene. [provided by RefSeq, May 2014] (NCBI Entrez Gene Database, 3074)

Genes (4):
- HEXB (hexosaminidase subunit beta)
- TPP1 (tripeptidyl peptidase 1)
- CLN3 (CLN3 lysosomal/endosomal transmembrane protein, battenin)
- HEXA (hexosaminidase subunit alpha)
